Gene set: PMC9892899-Table 4.docx-4-ALK ALK
Species: Homo sapiens
Database: Enrichr library Rummagene kinases
Study: PMC9892899
Set type: gene sets mined from supplementary tables of open-access papers
Resource: https://rummagene.com/

Genes (10):
BRCA1 MDM4 PPARG ESR1 RET CDK12 STAT3 MYCN FGFR3 NTRK3
